AC096772.6
Homo sapiens, miEAA, NPInter mature

microRNAs (10):
- hsa-miR-106a-3p
- hsa-miR-199b-5p
- hsa-miR-204-3p
- hsa-miR-211-3p
- hsa-miR-373-3p
- hsa-miR-409-5p
- hsa-miR-520b-3p
- hsa-miR-520c-3p
- hsa-miR-526b-3p
- hsa-miR-96-5p
